# LDOC1L

Organism: Homo sapiens
Source: miEAA, NPInter mature

microRNAs (8):
hsa-miR-1229-3p, hsa-miR-29a-3p, hsa-miR-29b-2-5p, hsa-miR-29c-3p, hsa-miR-424-3p, hsa-miR-455-3p, hsa-miR-490-3p, hsa-miR-744-3p
